Compound: Methoprene
Species: Homo sapiens
Database: DSigDB
Evidence: PubChem bioassay activity

Targets (5):
- NFE2L2 (NFE2 like bZIP transcription factor 2): Potency 48.5577 uM; Ratio Potency (uM) 64.9347 uM; Potency 66.8242 uM
- NR1I2 (nuclear receptor subfamily 1 group I member 2): Potency 31.6228 uM
- VDR (vitamin D receptor): Potency 50.1187 uM
- NR3C1 (nuclear receptor subfamily 3 group C member 1): Potency 11.9856 uM
- AHR (aryl hydrocarbon receptor): AhR Potency (uM) 35.8215 uM; Potency 60.1373 uM
